Structure: venous plexus
Species: Mus musculus
Database: Alliance of Genome Resources curated wild-type expression
Identifier: EMAPA:36327
Parent terms: is a vascular plexus; part of venous system
Child terms with annotated genes: hepatic venous plexus (1)
Aspect: anatomical structure

Genes expressed here (1):
- Bsg (basigin): (TS23, immunohistochemistry) PMID:20369361

Further genes annotated to more specific terms (1):
Pdlim7
